# ZSCAN26 (zinc finger and SCAN domain containing 26)

Organism: Homo sapiens
Source: ChEA3 tissue library, lung
Content: genes co-expressed with the factor in samples of this tissue

Co-expressed genes (300):
SERPINB4 CYCSP51 AC083863.5 RP11-541M12.3 RP11-758I14.3 RPL7AP57 RP4-725G10.4 RPS24P17 KB-1562D12.3 EI24P2 RP11-111K18.1 RP11-168A11.4 ATG4AP1 TMEM216 HMGB3P22 CRYBA2 PLSCR2 CHCHD2P11 PTP4A1P7 RP11-63K6.1 COX7BP1 RP11-342F17.1 OR7D4 PMS2P10 PEX3
SDHD HMGB3P17 TWF1P1 KRTDAP ABT1 HMGN2P40 KRT18P11 TTC23L PLAC1 DEFB1 MTCO1P18 PSMB1 UNC50 NGDN TRAPPC13 TMEM230 ZSCAN9 AC016577.1 CAPZA2 MTERF3 ALG5 ZSCAN16 THYN1 AC097721.1 SLC35A1
SAA1 BNIP1 PDCD6 QDPR COMMD3 NOSIP ABITRAM ZNF816 EXOSC3P1 SAA2 SMIM17 ANAPC10 RPL7P2 MRPL27 MDH1 PYURF MRPL50 GTF3A TGDS PSMA1 RP11-792A8.1 SPHAR EXOSC4 RPSAP15 HNRNPH2
RP11-320P11.1 ZNF22 TMED1 PSMA2 ZG16B AC005077.8 H3-3B RBM45 TAF11 DPY30 TBP ATP5PO MTIF3 EEF1E1 MRFAP1L1 ANAPC13 AK6 ZNF815P RP11-646D13.1 RP11-240B13.2 SEPTIN7 ASNSD1 METTL23 TP53RK SLC67A1-AS
ALG1L8P YAE1 TBCC RIOK1 TMEM14C ST13P13 PSMD10 DUSP23 TMEM267 ATRAID PRDX2 MRPL39 PPIAP21 ATP5F1CP1 POLR2G PEX2 CCDC126 ANXA2P3 CIMIP2C RP1-206D15.5 MAFIP RP11-208G20.2 RTF2 ALG1L1P SRPRB
METTL5 FAM32A HAUS7 PSMC2 SAYSD1 C1GALT1C1 PSPHP1 CLIC1 PSTK RPL18AP15 SCFD1 EXOSC5 ARMCX5 RPS7P7 DNAJC8 NDUFA13 TIMM21 UCHL3 GPN1 DBNDD2 PMPCB RPP40 RP11-569A2.2 EIF3M RPL7P36
MCEE ATP6V1E1P1 SAA2-SAA4 GRPEL1 NR2C2AP ACTL6A HMGN2P31 ALG1L12P PAK1IP1 MRPS14 SNRPC ARL4A CASP4 FASTKD2 PFDN1 HIKESHI MRPL13 WFIKKN1 RPL7P32 MT-CYB VTA1 NPM1P42 PPIAP11 DCAF13 ANKRD49
TRIAP1 OCIAD2 RAB38 NOP16 RIOK2 RPL7P6 BBS10 RPF2 FAM185A GGPS1 PSMD13 TCEAL8 TSC22D1 SRP14 ZNF547 PDCD5P2 C11orf58 EBAG9 MRPS31 TRAPPC4 CNOT7 MCTS2 ERMARD MRPS9 ZNF600
RPL7P44 COMMD10 BLVRA NCK1 DCPS IQCB2P MRPL15 MRPL32 BUD23 PSMC1P1 FBXO4 PBDC1 EEF1A1P25 ZNF181 LARP7 PRSS3 ZNF443 TMEM205 CTD-2514C3.1 ZNF706 ASF1A BCS1L C18ORF21 KRT8P13 TMEM128
TIMM23 TCL1B CALM2 COXFA4 QRSL1P1 EMC2 POP4 NT5CP1 TPMT SDHAF3 MRPL54 SDHDP2 SBDSP1 LTV1 AC010240.2 PSMB9 NEDD8 MED10 TCEAL1 PSMB3 YIF1A PPIAP15 INTS12 SDCBP COMMD8
AL022067.1 PSMG1 IL13RA2 BEX2 WDR83OS PSME2 POLR2K OCIAD1 MMADHC CD163L1 RP11-62J1.3 EIF6 GSDME RPL8P2 RP11-777J24.1 POLR1F NAA20 TMEM242 BUD31 LENG1 ZNF138 MRPL36 HMBS SBDS ACSM6
COPS8 ORMDL1 CCDC167 STYXL1 PSMF1 STEAP1B FDX2 AC024592.12 MTCO3P13 CNBP SKP1 EXOSC8 UBE2V1 ABRACL AIMP2 NDUFB9 TMEM255B C19orf18 TRAPPC2B C11orf98 DAD1 PPWD1 PSMA7 POLR1H TMEM179B
